Organism: Homo sapiens
Source: Enrichr library Rummagene signatures
Set type: gene sets mined from supplementary tables of open-access papers
Resource: https://rummagene.com/

Labelled down (1173):
RIOK1, ATAD1, RPE65, ANK1, ASXL3, SLC9A6, CTXN3, HLA-DRB5, SUDS3, GABRG3, CX3CR1, RND1, CCNE2, TAFA1, STON1-GTF2A1L, SNAPC3, PCDH8, GLIPR1, DCTN6, SKIC3, SEZ6L, PIP5K1B, IL13RA2, SLC47A1, RCOR3,
GSKIP, AZIN1, MRPL15, RUNDC3B, PBLD, MCAT, PBX1, ZRANB3, SRSF12, SLC4A4, DLAT, IGF1, ATP5F1A, PIK3C2A, NPM1, SHANK2, B4GALT6, TTR, RBKS, STMN2, ARHGAP36, UNC80, DYNLL2, REEP1, CTSV,
CNTN1, DNM1L, STAT1, SLC6A3, PITPNM3, AGL, MAL2, MOAP1, DENR, ASS1, PARP8, TMEM130, CCL2, F12, SDC2, EGR3, ARL6, SUMO3, SYT4, MAGEL2, SLC30A10, ASXL2, ATP7A, ATP6V1H, MXRA7,
CPNE5, SLITRK4, CRHBP, SCOC, PTDSS1, SLC8A1, LIN7B, CALB1, PCBD2, UBE2Q2, ATXN3, CXCL2, PPA2, DISP2, SCFD1, CAPZA2, NPY1R, DCLK1, FOLH1B, OLR1, MANEAL, CBLN4, COPS4, ATP5F1C, MAPK9,
STXBP1, RND3, RAI2, CRACD, FSTL5, GNB5, CCDC191, NANOS1, EPHA5, CCDC170, PMCHL1, ERC2, SPARCL1, LBH, PYHIN1, IFT52, ARFGEF2, BEX1, TSPAN13, HPCAL4, NRXN3, MGP, TNIK, NIPSNAP3B, HSDL2,
NCF2, UPRT, ARMCX1, RTN4IP1, SYNC, ACP2, ANXA6, LRRC17, CFAP95, BLOC1S6, CACNA2D3, SLC25A46, NDN, GABRG1, SYT6, SRD5A1, APOOL, INSM2, PRPS1, TBC1D9, NSG1, PCSK1, ZNF493, NELL2, HIPK3,
RTCA, ATP6V1B2, UEVLD, CTSO, SIAH3, EMB, TRNP1, SYTL2, DHDDS, SV2A, KPNA2, ANKRD29, TTC39A, FASTKD3, GUCY1B1, CYP2S1, GNG3, NPNT, WDR35, GRIN2A, RPS27A, RIIAD1, SNX16, CEACAM21, RBP4,
CAMK1G, HSPA13, GCC2, PNMA8A, ITFG1, DNAL1, BTBD8, ADGRL2, OLFM3, PLK2, ZNF600, UBE2V2, ELOVL2, FBXO9, NXPH1, VRK1, NAP1L2, PFKM, FAR2, HOATZ, CHRM5, DYNLRB2, OCRL, APEH, PARL,
DAPL1, NIPSNAP2, SMC2, TTC33, VGLL3, GSTM5, ATP6V1A, CXCL1, FRMD3, TPGS2, MYRIP, NECAB1, BZW2, DNAAF6, OXT, TAC1, RIMS1, MYG1, RAB27B, CACNB3, SPATA20, NMD3, HTR2A, GPR88, KLHL13,
FAM110C, MAGEE1, NDUFA5, CALB2, NUBPL, PCMT1, KCNIP1, PRKAA1, PNOC, MTMR7, SDS, MANSC1, USP14, SKAP2, RSAD2, SCN2A, ANKRD6, KCNE5, CMPK2, ACVR1C, ANKRD34C, SC5D, ELAVL4, PLCB1, GPCPD1,
SDC1, SSTR1, CFAP300, SLC1A2, EIF3J, BEX2, ANO3, CFAP299, FARSB, PDIA3, TNC, TMEM168, HSPA12A, SLC35A3, TRIM37, TUBGCP4, ATXN10, RERGL, TUBB3, FABP7, ITIH2, PEG10, PTCD2, LRRC57, GABRA2,
RPH3A, EN1, PAK6, MAK16, SLC4A8, CACNG3, CHGB, PSMD12, PSMC2, GRPEL2, NRIP3, SERINC1, COPG2, EEF1AKMT2, CDKN3, SCG3, KLF10, CIRBP, RAP1GAP2, LRFN5, PRSS23, OTP, AMPH, MPPED2, FRG1,
INA, GSK3B, ARID4A, HLA-DRB4, APC, PPFIA2, SRR, P2RY12, OSBPL10, BNC2, TTC8, ISCA1, SMAP1, UTP11, IDNK, SLC16A14, ADRA2A, SPRYD7, VSNL1, SCFD2, VPS13A, SLC12A5, PCP4L1, IFT54, PDE8B,
NKAIN3, PAM, ANXA1, GDA, PSMD1, GUF1, L1CAM, PTPRN, EDN1, DPH3P1, TUBGCP5, TMEM255A, PPP1R2, NSF, CDC27, SLC25A40, RBM11, SEC61A2, ALDH1A1, AGTPBP1, CYB561, WDR47, PLEKHA5, PGM2L1, EPCAM,
IARS1, SYNGR3, PCLO, TBC1D30, ASIC2, BUB1B-PAK6, OMG, TBC1D7, MDH1, SUSD5, TMEM128, ABCE1, C1D, MRPL30, CRISPLD1, CITED1, PTPRO, OPRK1, NAP1L5, DGKI, TRAPPC2L, ELOC, ANAPC13, CLEC3B, GPD1,
TXNDC9, KANK4, GSPT2, USP13, DNAJC19, RAB18, DNAJC10, CNOT9, NAPB, ATP8B4, GRP, GPR183, CBLN1, RNF14, SPIN4, PNMA2, PTBP2, CD200, GABBR2, RGS7, SORBS2, KYAT3, MECR, ARRDC4, DOP1A,
TMEM69, TUB, PCSK2, RALYL, LRRC3B, SLC25A32, VWA8, NTN4, OAT, SPAG1, RAB3GAP1, TET1, CXCL12, MDH2, SYT17, DNAJC6, BBS7, CDH11, SMPX, KIF9, ELAVL2, TOX2, BCLAF3, GJB6, ARMCX5,
UHMK1, KIF2A, PRLHR, FOLH1, PEX3, ZC2HC1A, PTS, IFI44L, SRBD1, NAF1, KIFAP3, ATP1A3, RCAN2, CYB5B, DYNLT3, SLC2A13, CCDC184, RMDN1, RDH12, TANK, CFAP126, CUEDC1, ROCK2, LCP1, CYBB,
SNCG, KRT222, GPX3, PACRG, FNDC9, FOS, TUSC3, IMMT, CLGN, BCL2L13, F2RL2, CERS6, ECEL1, TNFSF10, MYT1L, ANXA3, FAM161B, SERTM1, UNC13C, KIF3A, STON1, PLEKHB2, FKBP14, PTGS2, SLK,
APOC1, TMEM132B, TUBB2A, FUNDC1, LY6H, SGIP1, PCDH10, DCAF12L1, AAGAB, MNDA, SEC23A, PPP1R2P1, PTPRN2, PLCXD3, CX3CL1, POMP, KLHL1, AGTR1, KCNN3, BASP1, CALY, RNF150, TSLIG3B, CFAP52, CFAP263,
RGS5, ASL, JAKMIP1, LRRTM2, RBMS1, MSH2, DAW1, GARIN5A, TSNAX, SLC25A12, PKIB, IGSF1, SLIT1, CLIP3, SCN7A, SNX10, DLD, SYNPO2, GARNL3, HOMER1, GAL, TIMM23, NMNAT2, OCIAD2, UCHL5,
UTRN, TBC1D19, LRRC49, KCNB1, BBOF1, SST, BLOC1S2, BCAP29, SLX9, SERPINB9, COL12A1, FAM174A, HS2ST1, NHLRC3, YWHAZ, GYG1, FZD3, RBMX, MLF1, CCDC6, SHISAL1, DPYSL3, HMGCLL1, RTN1, EIF2S3B,
LRRK2, EIF4E, SLC32A1, DMAC2L, NBEA, SCYL2, CMAS, NIPSNAP3A, IRAG1, PAPPA, EBF3, ZBBX, ARHGEF9, ZCCHC18, F3, ST6GALNAC5, CACNA1E, GNG4, CXCL14, CTH, GBE1, NTSR2, GPR84, ATP6V1C1, HERC6,
C5AR1, FHOD3, RSPO2, SLIT2, ACADM, TEX26, EPDR1, DCUN1D5, MCTP1, PARM1, PPP1R2B, KIAA0319, RIT2, TUBA4A, CD69, MEST, LDB2, CELF4, PHF23, CALN1, SYT14, SLC6A1, TMEM231, SPRTN, GPR83,
ZWINT, SMYD3, GHITM, RARS1, ATP8A2, CES2, CORO2A, RNF128, SLITRK5, SKIC8, CAMKMT, PPTC7, ID4, DYNC1LI1, HS6ST2, MFSD6, TMTC2, CFAP119, PRPF18, SYAP1, ACTA2, RNF115, TRAPPC6B, MAGED1, PIP4P2,
TAGLN3, CARF, EIF5A2, VAT1, DCAF12L2, ANAPC10, BBS12, SYT1, PMCHL2, KLHL7, WBP11, SLC30A9, DNM1, GGTA1, DRD2, PID1, RAB3C, FKTN, PIGZ, NRGN, DDX25, HBB, PRELID3B, DCPH1, RAB1A,
EID2, CUX2, GPRC5A, SMOC2, NWD2, FGF13, PCDH18, BRCC3, ATP6V1G1, PCDHAC2, DYNC2H1, GABRG2, PRXL2B, OGFOD1, PFDN4, SULF1, CDC37L1, NEXMIF, FAM184A, MLLT11, RPGRIP1L, CDK5R2, SLC18A2, PLPPR4, RWDD2B,
SYNPR, OPA1, ERCC6L2, SUB1, ACOT7, NNT, EGR1, NIT2, SLC38A1, NEGR1, PGAP1, GSS, RFTN1, ANKRD55, TAF9B, VPS4B, ZNF136, RMND1, HTR2C, SCN3A, TMEM200A, RSPH1, PYROXD1, TMEM17, ZNF670,
LYPD1, HEY1, RGS17, CD55, TCTN3, CNTFR, CDH8, ATL1, SLC8A2, CFAP68, RAB3A, VWA5A, SLCO1C1, SLC16A6, GLT1D1, INSM1, GLA, CELF5, CDH13, EXOC8, PCYOX1L, TIMM23B, SLC35G2, RBM24, MTPAP,
OR2L13, F13A1, APBA1, DDHD2, LCLAT1, BEND4, DHX36, TMEM196, DPH3, SEMA6D, HS3ST2, FBXL2, RET, GPRIN3, TOMM20, CCNH, PENK, CSRNP3, MRPL13, PPM1E, VAV3, GAD1, SRFBP1, GPATCH2, ADH5,
TTC5, UST, NEFH, GPC5, CYB5R1, FADS1, METTL1, WNK3, CCDC85A, SVOP, LRRC34, SPCS1, NNAT, CCKBR, ADK, LRRC40, ANO5, RIMBP2, DMD, AGK, FJX1, RGS22, ETNPPL, IMPACT, RFK,
GMFB, XPR1, IGSF10, AMIGO2, PLD5, PAK3, SLC22A4, NSG2, BDNF, WDR17, UBASH3B, RAB6B, NUDT21, AZI2, VSTM2L, GBP3, JPH4, UCHL1, MAP7D2, SYT13, TUBB4B, BCAT1, NECAP1, ECRG4, NME5,
SEH1L, COG1, ALG14, MAP9, HGSNAT, CHL1, UBXN8, LUZP2, SPA17, RAB3B, CHD5, SFRP2, DPP10, FHL1, GNG2, STMN3, CHRNB3, CHODL, APLNR, CDK8, SDHAF4, GCH1, TAFA2, VAT1L, ACSM5,
LSM6, NCEH1, ME1, ME2, RBMS3, LRRN3, INTU, ZNF124, FOXA2, AKAP12, CCN1, FRRS1L, RBM3, SDR16C5, DNAJC18, GFRA1, AUH, PTPRG, HMGCS1, TSPYL5, INSIG1, EAF1, RGS4, TRAM1L1, CDO1,
MRPS25, TMEM100, ANKRD39, PTGR1, SCN3B, VCAM1, GDAP1, GPR26, GNPDA2, SCG2, TMEM135, DNAJB14, RANBP9, SGTB, RRAGB, NKAIN4, NIPSNAP1, PLPP3, TIMM10B, MBIP, PLBD2, GFM1, LEPROT, GABRB1, SCN8A,
TAF4B, P2RY14, GBP1, SLC19A2, DYNC2LI1, MAP2, TRDMT1, MKX, MN1, SPCS3, TPBG, PLCB4, HPRT1, MNS1, NAP1L3, VDAC3, WDR54, UBE2K, PHKB, CMSS1, SMPDL3A, CADPS2, ARHGAP44, PPIP5K2, HLA-DRB3,
NETO2, ASB5, RAB2A, NRSN1, EEIG2, TCP11L1, SELE, DHRS11, B3GALNT1, DKK1, DMTN, KCNJ6, CXCL3, PDE1A, ADAMTS18, CADPS, PTX3, NOPCHAP1, GAP43, STX18, DNAJC15, LMO3, DLK1, GCLM, RERG,
PREPL, ACSL6, DCC, OPALIN, RADX, HPSE2, MCC, ENC1, GLRX3, EDNRA, SUCLA2, TUBB2B, ZBTB8A, MDH1B, SLC35F1, OSTC, FAM177A1, RIMS2, DNAJC27, RBFOX2, EFHB, FOXA1, RTL9, GABRA4, STXBP5,
ANKS4B, NEFL, PGAP4, MTCH2, PPP1R14C, FAM91A1, RIPOR2, TMX4, IL1B, MACROD2, ZWILCH, STAT4, MRPL50, SLC35D3, RCN2, DOK6, EID2B, ZW10, TMEM35A, UBE2N, HIGD1A, FGGY, EIF2S3, RAB11A, PRKCI,
DTD2, RPAP3, ANKRD50, PLGRKT, EBF1, FKBP1B, CEP41, GPHN, CH25H, LMCD1, ACTR6, CHCHD6, ACTR10, NR4A2, PSMA5, SNX4, DDC, PYGL, PRKAR2B, APOO, FAM167A, TCEAL7, QPCT, TUBA1A, HBS1L,
SEMA3G, MFSD1, CGREF1, CDC42, RAD23B, PJA2, UBE2NL, FAXC, PDZRN4, NEB, LYRM9, KCNS3, PRMT9, PSMA3, MED7, SELL, HLA-DRB1, VEZT, CCNA1, B3GNT2, ABCD3, RGS2, CTSL, CLSTN2, RAP1GAP,
CYP4X1, MRPL42, PHLPP2, SERINC3, UBLCP1, OSCP1, XK, MMD, PLAA, FBXO16, NME1, NUDT10, GNAL, ELAPOR1, PPP2R3A, ICAM1, DOK5, USH1C, DACH1, OMD, SNCA, MINDY3, TIMM17A, SNAP25, CACNA2D2,
MAGI3, SUSD1, BMP2K, ELOVL4, LMBR1, MED4, DHX57, UGCG, ARHGAP24, IMPA1, KCNT2, CRYM, EPHA7, PHLDA2, FBLL1, CCK, LAMP5, KCNIP4, CCT6B, CNIH3, LXN, SHOC2, IL33, TNFAIP3, MEAF6,
GBP2, COLEC12, PNO1, FPR1, INPP4B, ZCCHC12, ARL1, HBD, NDRG4, CAP2, LPO, ZNRD2, DSTN, TRMT10C, UBE2T, C1QTNF4, FGF12, DNAI3, DAAM1, ACADSB, GSTZ1, TH, DCX, BABAM2, DYNC1I1,
DACH2, SEC24A, FZD6, ITPR1, RAPH1, ENTPD3, GABRA1, LYSMD1, CRYZL1, NEFM, PEX7, TIMM8A, IGFBP3, DCAF13, ENY2, MAD2L1, TTC12, MYO5A, SLC10A4, LIX1, GXYLT2, VAMP4, SOX11, ACHE, SYNJ1,
GSTM1, PRMT6, SPAG6, PSMG1, GLRB, BBS5, SNX14, TMEM158, CSMD3, ABTB3, HSPA4L, BCAS2, XKR4, SLC47A2, LNX1, ECM2, BMPR2, ZNF622, SPINT2, BPGM, SLC25A3, ROBO2, GADD45A, NTSR1, ZBTB26,
DMXL2, NPTN, STRAP, GABRB3, FBXL16, NRAS, GPR19, DNAJB9, CBLN2, TRAPPC13, COPS3, CTHRC1, CHGA, LYPLA1, TTC19, ACLY, PPIA, ISL1, EDEM1, PMCH, HDC, LSM5, NUDT11

Gene list: PMC4149353-pone.0102909.s002.xlsx-S Nigra PD DOWN-Symbol
Study: PMC4149353
